CD70
Homo sapiens, Enrichr library BioPlex 2017

Set type: proteins that physically interact with the named protein or belong to its complex
Resource: http://bioplex.hms.harvard.edu/

Genes (78):
IPO11, NUP107, NUP160, MAP2K3, GK, TNPO3, ATRIP, XPO7, CD27, NOP9, GXYLT2, INTS5, ADCY6, RBFA, MAP2K2, TAMM41, HIP1R, NR2C2, PDS5B, ATM, NOL11, INTS4, SLC30A5, XPO4, PPTC7,
SEC14L1, HUS1, SCAMP1, AARS2, RUFY2, UBE4A, NR2F2, INTS3, MDN1, HEATR3, DEPDC1, TUBB8, IFRD1, NARS2, SLC31A1, FASTKD4, NUP98, PDXDC1, FANCG, NUP85, TTYH3, GNL3L, TTI1, METTL15, NR2F1,
TFB2M, RANBP6, PDS5A, TNFRSF13B, KDM8, EXOC6, GLMN, MIGA1, COQ8B, TIMELESS, STAG2, USP22, UTP20, ORC5, PLAA, INTS2, DCUN1D5, TBC1D20, DYM, TNFRSF17, UCKL1, EIF2B3, AGPAT5, CHPT1, RUFY1,
ATL3, SPPL2B, GPRC5B
